Disease: immunodeficiency 51
Species: Homo sapiens
Database: Rat Genome Database disease ontology annotations
Description: A primary immunodeficiency disease characterized by onset of chronic mucocutaneous candidiasis in the first years of life and lack of cellular responses to stimulation with certain IL17 isoforms that has material basis in homozygous or compound heterozygous mutation in the IL17RA gene on chromosome 22q11.1.
Identifier: DOID:0111996
Synonyms: CANDF5; familial candidiasis 5; IMD51
Parent terms: is a autosomal recessive disease; is a chronic mucocutaneous candidiasis; is a primary immunodeficiency disease
Evidence codes: IAGP association of genotype and phenotype

Genes annotated directly (2):
- CDC45 (cell division cycle 45): IAGP from ClinVar PMID:24552284
- IL17RA (interleukin 17 receptor A): IAGP from ClinVar; IAGP from OMIM; IAGP from ClinVar PMID:16199547; 6 more
